intracellular pH reduction
Macaca mulatta, Gene Ontology annotations

Any process that reduces the internal pH of a cell, corresponding to an increase in hydrogen ion concentration.

Identifier: GO:0051452
Synonyms: cell pH reduction; cellular acidification; reduction of cellular pH; reduction of pH in cell
Parent terms: is a regulation of intracellular pH
Child terms with annotated genes: vacuolar acidification (21); endosomal lumen acidification (1); Golgi lumen acidification (2); phagosome acidification (5)
Aspect: biological process
Evidence codes: IBA biological aspect of ancestor; IEA electronic annotation

Genes annotated directly (3):
- GPR89A (G protein-coupled receptor 89A): involved in, IBA
- TPCN2 (two pore segment channel 2): involved in, IEA
- TMEM87A (transmembrane protein 87A): involved in, IEA

Further genes annotated to more specific terms (28):
ATP6AP2, ATP6V0A1, ATP6V0A2, ATP6V0A4, ATP6V0D2, ATP6V1B1, ATP6V1B2, ATP6V1D, ATP6V1H, CLN3, CLN5, CLN6, GRN, LAMP1, LAMP2, PPT1, RAB20, RAB38, RAB39A, RAB7A, SLC4A7, SLC9A8, SNAPIN, TCIRG1, TMEM9,
UBE3A, VMA12, VMA22
